Organism: Xenopus laevis
Source: Gene Ontology annotations
Aspect: biological process
Evidence codes: IEA electronic annotation

Genes annotated directly (2):
- itpk1.L (inositol-tetrakisphosphate 1-kinase L homeolog): acts upstream of or within, IEA
- XB5961849.L (provisional ortholog of inositol-tetrakisphosphate 1-kinase L homeolog): acts upstream of or within, IEA

GO term: inositol trisphosphate metabolic process
The chemical reactions and pathways involving myo-inositol phosphate, 1,2,3,4,5,6-cyclohexanehexol, with three phosphate groups attached.
Identifier: GO:0032957
Synonyms: inositol trisphosphate metabolism; IP3 metabolic process; IP3 metabolism
Parent terms: is a inositol phosphate metabolic process
